Organism: Homo sapiens
Source: Gene Ontology annotations
Aspect: biological process
Evidence codes: ISS sequence or structural similarity

Genes annotated directly (2):
- MEF2C (myocyte enhancer factor 2C): involved in, ISS
- MTSS1 (MTSS I-BAR domain containing 1): involved in, ISS

GO term: epithelial cell proliferation involved in renal tubule morphogenesis
Any epithelial cell proliferation that is involved in renal tubule morphogenesis.
Identifier: GO:2001013
Parent terms: is a epithelial cell proliferation; part of renal tubule morphogenesis
